# Drug Eruptions

Organism: Rattus norvegicus
Source: Rat Genome Database disease ontology annotations
Evidence codes: ISO sequence orthology

Adverse cutaneous reactions caused by ingestion, parenteral use, or local application of a drug. These may assume various morphologic patterns and produce various types of lesions.

Genes annotated directly (25):
- Tnf (tumor necrosis factor): ISO from CTD PMID:31150805
- Kng1 (kininogen 1): ISO from CTD PMID:1371395
- Il4 (interleukin 4): ISO from CTD PMID:19351467
- Mthfr (methylenetetrahydrofolate reductase): ISO from CTD PMID:14723717
- Cyp2e1 (cytochrome P450, family 2, subfamily e, polypeptide 1): ISO from CTD PMID:19351467
- Rela (RELA proto-oncogene, NF-kB subunit): ISO from CTD PMID:31150805
- Il2 (interleukin 2): ISO from CTD PMID:31150805
- RT1-Bb (RT1 class II, locus Bb): ISO from CTD PMID:16502481
- RT1-Hb-ps1 (RT1 class II, locus Hb, pseudogene 1): ISO from CTD PMID:16502481
- Cyp2c6 (cytochrome P450, family 2, subfamily C, polypeptide 6): susceptibility, ISO PMID:23551241 | treatment, ISO PMID:20941486
- Bdnf (brain-derived neurotrophic factor): ISO PMID:19904815
- Apoa1 (apolipoprotein A1): ISO from CTD PMID:21055120
- Ifng (interferon gamma): ISO from CTD PMID:31150805
- RT1-Ba (RT1 class II, locus Ba): susceptibility, ISO PMID:16836882
- Apoc2 (apolipoprotein C2): ISO from CTD PMID:21055120
- Ttr (transthyretin): ISO from CTD PMID:21055120
- Apoc3 (apolipoprotein C3): ISO from CTD PMID:21055120
- C4b (complement C4B): ISO from CTD PMID:21055120
- Il17a (interleukin 17A): ISO from CTD PMID:31150805
- Fcer1a (Fc epsilon receptor Ia): ISO from CTD PMID:16502481
- Alox5 (arachidonate 5-lipoxygenase): ISO from CTD PMID:16502481
- Mpo (myeloperoxidase): ISO from CTD PMID:18204966
- Cyp1a1 (cytochrome P450, family 1, subfamily a, polypeptide 1): ISO from CTD PMID:19351467
- Tac1 (tachykinin, precursor 1): ISO from CTD PMID:1371395
- Il18 (interleukin 18): ISO from CTD PMID:18204966

Further genes annotated to more specific terms (52):
- Alb (albumin)
- Apcs (amyloid P component, serum)
- C1qa (complement C1q A chain)
- C1qb (complement C1q B chain)
- C1qc (complement C1q C chain)
- C3 (complement C3)
- Cav1 (caveolin 1)
- Celf2 (CUGBP, Elav-like family member 2)
- Cfb (complement factor B)
- Cfhr1 (complement factor H-related 1)
- Cfp (complement factor properdin)
- Clu (clusterin)
- Cops5 (COP9 signalosome subunit 5)
- Crp (C-reactive protein)
- Csf3 (colony stimulating factor 3)
- Ctnnb1 (catenin beta 1)
- Cul1 (cullin 1)
- Cul4a (cullin 4A)
- Derl1 (derlin 1)
- Elmo1 (engulfment and cell motility 1)
- Ep300 (EP300 lysine acetyltransferase)
- Fbxo6 (F-box protein 6)
- Gstm1 (glutathione S-transferase mu 1)
- Hspa1l (heat shock protein family A (Hsp70) member 1 like)
- Il1b (interleukin 1 beta)
- Il1rn (interleukin 1 receptor antagonist)
- Kdr (kinase insert domain receptor)
- Lbp (lipopolysaccharide binding protein)
- Lrg1 (leucine-rich alpha-2-glycoprotein 1)
- Lta (lymphotoxin alpha)
- Mif (macrophage migration inhibitory factor)
- Mir18a (microRNA 18a)
- Nedd4 (NEDD4 E3 ubiquitin protein ligase)
- Nfkbiz (NFKB inhibitor zeta)
- Nos2 (nitric oxide synthase 2)
- Nucb1 (nucleobindin 1)
- Orm1 (orosomucoid 1)
- Parp1 (poly (ADP-ribose) polymerase 1)
- Pml (PML nuclear body scaffold)
- Pros1 (protein S)
- Psmb8 (proteasome 20S subunit beta 8)
- Psmc5 (proteasome 26S subunit, ATPase 5)
- Ptger3 (prostaglandin E receptor 3)
- Ptgis (prostaglandin I2 synthase)
- Rb1 (RB transcriptional corepressor 1)
- Rbx1 (ring-box 1)
- RT1-CE13 (RT1 class I, locus CE13)
- RT1-CE16 (RT1 class I, locus CE16)
- Tnfrsf13b (TNF receptor superfamily member 13B)
- Vcp (valosin-containing protein)
- Vdr (vitamin D receptor)
- Vwf (von Willebrand factor)

Identifier: DOID:9005236
Synonyms: Dermatitis, Adverse Drug Reaction; Dermatitis Medicamentosa; Drug Eruption; Maculopapular Drug Eruption; Maculopapular Drug Eruptions; Maculopapular Exanthem
Parent terms: is a drug allergy; is a dermatitis
Child terms with annotated genes: Stevens-Johnson syndrome (44); erythema nodosum (9); Hand-Foot Syndrome (1); Serum Sickness (1); Drug Hypersensitivity Syndrome (12)
